# RUNX3 regulates RUNX1-mediated transcription

Organism: Homo sapiens
Source: miEAA, miRPathDB Reactome mature

microRNAs (1):
- hsa-miR-130b-3p
